microRNA: mmu-miR-6398
Species: Mus musculus
Database: DIANA-TarBase v9

Targets supported by HITS-CLIP (7):
- Rassf3 (Ras association (RalGDS/AF-6) domain family member 3)
- Syt11 (synaptotagmin XI)
- Cbx5 (chromobox 5)
- Trp53inp1 (transformation related protein 53 inducible nuclear protein 1)
- Vps37a (vacuolar protein sorting 37A)
- Ccne2 (cyclin E2)
- Dnajc7 (DnaJ heat shock protein family (Hsp40) member C7)
